# Myxoma of heart

Organism: Homo sapiens
Source: Enrichr library DisGeNET
Set type: genes associated with a disease
Resource: https://www.disgenet.org

Genes (13):
PRKACA EGFR CASP3 MIR217 IL6 VEGFA PRKAR1A MEF2D MAPK3 MTDH MMP9 IGF1 MYH8
